Organism: Homo sapiens
Source: miEAA, NPInter mature

microRNAs (4):
hsa-miR-105-3p, hsa-miR-196a-3p, hsa-miR-4268, hsa-miR-671-3p

microRNA set: WFS1
